Transcription factor: THRB (thyroid hormone receptor beta)
Species: Homo sapiens
Database: ChEA3 tissue library, retina
Content: genes co-expressed with the factor in samples of this tissue

Co-expressed genes (300):
DBX1, GLRA4, SERPINI2, TRPC5, NTS, NPFFR2, PHOX2A, GPR50, CABP7, HMGN1P32, IGFBPL1, OLIG1, TNXA, GNG8, TMEM31, SSX19P, HOXB1, EPHA7, RP11-88I21.1, NXPH4, RP11-156J23.1, CHRNA5, AMBN, OLIG3, POU3F4,
NEUROD6, RP1-188K17.2, RP11-746M1.2, ACTRT2, RP1-73A14.2, SSTR2, SERAC1, SYT4, DUXAP11, RP11-290L1.6, ROBO2, RP11-640I15.2, DLL3, TRBV4-3, DPP10, ZHX1, ELOCP20, MRPL50P1, DUTP4, HOXC4, CACNG6, HOXA1, VXN, SIM1, P2RX2,
PLPPR4, SUSD2, NPHS1, HMGN1P33, STRADB, RP11-561C5.1, RP11-135M8__A.1, PCDHB2, INSM1, EIF2AK3, TMEM132E, PCDHGB6, MCC, GRK3, REM2, CDK5R1, RHOXF1P2, ARSF, PPP1R17, KRTAP4-1, RCOR2, PHF21B, PEG10, IFT57, RP11-363G10.3,
CIB4, CCDC183, RP1-138B7.6, LHX5, GUCY1A2, CHODL, GFY, NTF3, NIFKP8, KIRREL2, AC090774.2, RPL18P11, PRDM1, KCNH6, HOXB8, BTG2, PRKCG, RND2, NHLH1, CLXN, RP11-83M16.4, SLC6A5, RP11-344E13.1, OR4G1P, RP11-83M16.3,
PCDHB16, SIGLEC28P, PCDHA6, KIF12, OR7L1P, SVBP, RP11-78F17.3, CHRNA1, PAX7, ARID3B, POM121L9P, SCARB2, SOX21, SLC22A23, KHDC3L, AC018641.7, SYK, MYCLP1, CH17-8C20.5, ZBTB18, RERG, SMIM22, ARL5B, LBX1, GALP,
SUMO1P2, FOXG1, SLC16A9, SH2D3C, CILK1, CHRNB4, GDPD1, KLF2P1, EVX2, PLP1, GABBR2, MARK3, DPP3P2, ELAPOR2, SYNGR4, CBFA2T3, TRAK2, ADAMTS20, PRODH2, ZNF669, SIRT1, OTOF, SKA2, DNAJC12, EIF3IP1,
HIC2, RP11-350D17.3, MIB1, PRKRA, NKX6-1, HSF2, DLK1, MYCL, GPR62, CERKL, TADA1, RBP4, PLPPR5, DADB-110M10.7, XXBAC-BPG32J3.19, OLIG2, DACH1, TCAF1, KCNK3, OR4G3P, RP11-380I10.2, DCX, CNGA3, INSYN2A, RP11-366M4.14,
CBX8, RP11-392A14.9, GPC3, ARHGEF25, GPR33, H1-0, CELF3, FAM234B, TEX14, SYCP2L, UBE2V2, TCEAL7, SYT7, AF196972.4, TLR9, ONECUT3, SLC35B4, INSM2, TP53INP1, UBA5, RNF38, AL109927.1, RYBP, SINHCAF, CTB-113I20.1,
PDK1, OR5BH1P, MACO1, LCA5, TRIM62, EYA2, BACE1, TXNP4, RP4-595K12.2, SCG3, CTD-2526A2.5, DNAJC19P4, CNTN1, CNOT7, DCT, PCDHA1, GABRQ, KLHL15, SHD, AL121657.4, SMARCA5, CPXM1, MTX3, RSL24D1P5, CCNJ,
INHBE, CCDC6, PIAS1, AP003385.2, ACER2, CPLX2, GPR6, SLC6A18, VEZF1, FOXA2, EYA1, NLK, PPM1L, HRC, HMGN1P13, LMAN1, AZIN1, CYP26A1, LRRC10B, TRBV27, SARM1, ZNF93, ZSCAN12, TRBV6-2, SH2D7,
XKR7, MTMR6, OR7E22P, TBCC, YPEL1, CDKN2AIP, NPR2, FGF4, NEUROD1, TLK2, RBM8A, GSE1, SNAPC3, CTD-2224J9.8, GRIK3, EGR2, RHOT1, CEP85L, KLHL35, TMX1, PPFIA4, MRS2, AC254995.1, DISP3, TMEM151B,
MAOA, NCBP2, KDM3A, GRIN2D, TLCD3B, TRHR, PAGR1, TP53INP2, RBM22P1, ODR4, CASP3, GPR15, SPAST, ARPP19, LZTS1, GHC-602D8.2, SMIM13, DNAJB5, ZAP70, PACC1, ISL2, PLEKHA8, AASDHPPT, TBX10, FASTKD1
